Relations of Homo sapiens BIRC3 in MSigDB transcription factor motif sets, through Pathway Commons

BIRC3 has its expression controlled by GTF2A1; GTF2A2; REL; RELA [PMID 9294162]; SPI1.